# ETS1 (ETS proto-oncogene 1, transcription factor)

Organism: Homo sapiens
Source: ChEA3 tissue library, innate immunity
Content: genes co-expressed with the factor in samples of this tissue

Co-expressed genes (300):
TTC39A, KCNA5, JCHAIN, CLEC4C, SLA2, ZFAT, NLRP7, ERLN, AC005041.11, KLHL33, RP11-356M20.1, PHEX, GAPT, HMHB1, TCF4, UBE2J1, FAM43A, GZMB, SPIB, RABGAP1L, CD2AP, UGCG, MRPL51P2, CTD-2117L12.3, P2RY14,
MYOM1, MYCL, IGHD3-3, KLRF2, SMIM5, AC007253.1, MPEG1, IRF7, PLAC8, AC008984.6, CCR2, LILRA4, CCDC186, USP9YP32, USP9YP7, TMIGD2, RP1-164L12.1, IL18R1, CDY6P, ABHD15, RP11-90P16.1, C4BPAP2, IGHD2-15, S100A7P3, HIGD1A,
AC009237.11, RPL39P6, PRYP4, SMC6, RP11-1396O13.15, RP11-19N8.6, OR4C2P, TLR9, HNRNPDLP4, ERN1, TRBV1, RP11-256K9.1, LL22NC03-30E12.13, OR3A3, CDC14A, TRAJ19, AP003385.2, ITM2C, MEMO1P4, CLIC3, FCHSD2, MTND1P16, AC098592.7, SLC9C2, RIMS3,
FMO2, SIDT1, PLXNA4, RPL38P3, ATP8B2, DCK, KCNG2, SMPD3, NR5A1, IRF8, OFD1, RP11-157L3.3, PAGE4, TAF13P2, AZIN2, GS1-124K5.8, RP11-167P22.5, MAP2K6, SMAP2, MMP23A, YWHAEP4, MTND4LP13, AC009237.2, BTLA, RP5-1092L12.2,
SCAMP5, OR5AN1, CARD11, NEK8, CTD-2547E10.6, AC018634.9, MMRN1, NPM1P25, RPL21P109, KCNK1, USP24, ITCH, RP11-330H6.5, RP11-100G15.10, TRAJ53, LAMP5, TXNDC5, LIME1, COBLL1, RP11-359B20.5, PRYP3, IGHVIII-20-2, TRIT1, AMN, XBP1,
MLECP1, PAFAH2, MAPKAPK2, CUX2, RP11-550F7.1, PLVAP, SEPTIN14P2, RP11-146E23.2, ANTXR2, TNFRSF21, HRNR, EPHA2, ARL5C, SLC12A3, RGS7, TRIM22, IFI44L, ERO1B, RPS6KA4, CSN1S1, MEF2C, MBL3P, ZDHHC17, LDC1P, GUCY1A1,
VAV3, RP5-879K22.1, ERFE, AR, RNF122, OVOS2P, IL3RA, PLD4, PTCRA, DDX60, PACSIN1, HERPUD1, ARK2N, KRT5, PINLYP, CYLD, KCTD19, RP11-151H2.1, CDYL, N4BP2L1, ARHGAP27, SELENOS, CAP1, CDY2A, TSPYL5,
GP5, TATDN3, RP11-488L18.4, XAGE1A, MAP3K7CL, SF3A3P2, AGT, ULBP2, NCOA7, XAGE1B, RLF, VEZF1, FHIP1A, SLC7A5, XRN1, SNX29P1, MDN1, VIPR2, TRIM5, RPL21P119, SP9, SELL, RUBCNL, GRAMD1B, RPS6KA3,
TDRD1, FOXE1, SHANK1, ASAH2, DCAF12L1, INPP4A, ZMPSTE24, SNURFL, GRAMD2B, SLC39A14, RUNX2, PRPF3, MGAT2, ZNRF2, ROBO4, SLC25A47P1, THAP12P5, AL022345.11, NFYC, SNRPFP4, PRR32, BLNK, HDAC9, BMP8B, RP11-726G1.1,
TMTC1, SEPTIN1, GABRD, SPATA31F3, AP000349.1, AP000349.2, SP110, PHF11, CTD-2620I22.2, GFPT2, LTB, SCARA5, MMP23B, DRD4, ZNF280A, DYRK3, MIX23P3, RPS24P17, PNRC2P1, LHX2, MIDEAS, IDH3A, SLC38A1, NKX6-1, RP3-468K18.6,
PI4K2B, TSPAN1, WIPF3, SPMIP4, ZNF684, NGLY1, MFSD2A, ZNF852, DYNLT5, OTX1, PPP1R1AP1, PKDCC, SERPINF1, MZB1, NBPF4, ATP10A, HYOU1, NKX2-4, EPHB1, NOS2, ZFP69B, WDR64, CCDC50, NOTCH4, RFX8,
RIPOR3, CARMIL2, CSPG4P13, CIB2, BCL11A, WNT10A, IMMP1LP2, FOXL2, RHEX, RP11-456A14.1, KCNK16, MIA3, CRYM, MAGEB2, IL7, PANX1, PLCXD2, ADRB2, TRAV22, P3H2, RND1, ADAMTS8, HIVEP2, C3orf80, HS3ST3B1
